Organism: Homo sapiens
Source: Harmonizome dataset HMDB Metabolites of Enzymes
Set type: metabolite
Association: protein-metabolite associations by manual literature curation
Measurement: association by literature curation

Genes (34):
P4HB MGLL APOA4 CD36 PNLIP CPT1A MOGAT3 CEL MOGAT1 MTTP PLB1 CPT1B CPT2 APOC3 APOA1 PNPLA3 LIPG DGAT1 CES1 PNLIPRP1 DGAT2 SLC27A1 APOB MOGAT2 LIPA
LIPC PNLIPRP2 PNPLA4 CETP LPL LIPE LIPF APOA5 APOE

Gene set: TG(18:0/20:3n6/20:0)
Link: http://www.hmdb.ca/metabolites/HMDB45155
